Gene-disease associations from all sources, text mining included, DisGeNET
Organism: Homo sapiens

PANCREATIC CANCER, SUSCEPTIBILITY TO, 2: BRCA2
PANCREATIC CANCER, SUSCEPTIBILITY TO, 3: PALB2
PANCREATIC CANCER, SUSCEPTIBILITY TO, 4: BRCA1
PANCREATIC LIPASE DEFICIENCY: PNLIP
PANCREATITIS, CHRONIC, SUSCEPTIBILITY TO: SPINK1, CTRC
PANCREATITIS, IDIOPATHIC, SUSCEPTIBILITY TO: CFTR
PAPILLORENAL SYNDROME WITH MACULAR ABNORMALITIES: PAX2
PARA-BOMBAY PHENOTYPE: FUT1
PARAGANGLIOMAS 1 WITH SENSORINEURAL HEARING LOSS: SDHD
PARAGANGLIOMAS 2 (disorder): SDHAF2, PTEN, SDHD
PARAGANGLIOMAS 3: SDHC, SDHD
PARAGANGLIOMAS 4: SDHB, SDHC, SDHD, PRDM2
PARAGANGLIOMAS 5: SDHA
PARAMYOTONIA CONGENITA/HYPERKALEMIC PERIODIC PARALYSIS: SCN4A
PARAMYOTONIA CONGENITA/MYOTONIA CONGENITA: SCN4A
PARATHYROID ADENOMA, SOMATIC: MEN1, CDC73
PARIETAL FORAMINA 1: MSX2
PARIETAL FORAMINA 2: ALX4
PARKINSON DISEASE 1, AUTOSOMAL DOMINANT (disorder): SNCA
PARKINSON DISEASE 10: COMT
PARKINSON DISEASE 11, AUTOSOMAL DOMINANT, SUSCEPTIBILITY TO: GIGYF2
PARKINSON DISEASE 12: RAB39B, RASD1
PARKINSON DISEASE 13, AUTOSOMAL DOMINANT, SUSCEPTIBILITY TO: HTRA2
PARKINSON DISEASE 14, AUTOSOMAL RECESSIVE: PLA2G6, ATP1A3
PARKINSON DISEASE 16 (disorder): LRRK2
PARKINSON DISEASE 17: VPS35
PARKINSON DISEASE 18: EIF4G1
PARKINSON DISEASE 19A, JUVENILE-ONSET: DNAJC6
PARKINSON DISEASE 19B, EARLY-ONSET: DNAJC6
PARKINSON DISEASE 20, EARLY-ONSET: SYNJ1
PARKINSON DISEASE 22, AUTOSOMAL DOMINANT: CHCHD2
PARKINSON DISEASE 23, AUTOSOMAL RECESSIVE EARLY-ONSET: VPS13C
PARKINSON DISEASE 4, AUTOSOMAL DOMINANT LEWY BODY (disorder): SNCA
PARKINSON DISEASE 5, AUTOSOMAL DOMINANT: UCHL1
PARKINSON DISEASE 6, LATE-ONSET, SUSCEPTIBILITY TO: PINK1
PARKINSON DISEASE 7, AUTOSOMAL RECESSIVE EARLY-ONSET: PARK7, PRKN, PINK1, SNCA
PARKINSON DISEASE 8 (disorder): LRRK2
PARKINSON DISEASE, MITOCHONDRIAL (disorder): TRNT, FMC1, ADH1B, ADH1C, TRNK
PARKINSONISM WITH SPASTICITY, X-LINKED: ATP6AP2
PARKINSONISM-DYSTONIA, INFANTILE, 1: SLC6A3
